Organism: Mus musculus
Source: miEAA, miRWalk GO mature

microRNAs (3):
mmu-miR-181a-5p mmu-miR-223-3p mmu-miR-122-5p

microRNA set: GO0008198 ferrous iron binding
